miR-196-5p
Mus musculus, TargetScan Mouse

Method: predicted from conserved seed matches in 3' UTRs; 8mer sites are usually the strongest, then 7mer-m8 and 7mer-A1

Predicted targets whose best site is 3comp (1):
- Hoxb8 (homeobox B8)

Predicted targets whose best site is 7mer-1a (32):
- Aak1 (AP2 associated kinase 1)
- Ccnd2 (cyclin D2)
- Celf2 (CUGBP, Elav-like family member 2)
- Chd6 (chromodomain helicase DNA binding protein 6)
- Clcn5 (chloride channel, voltage-sensitive 5)
- Cpeb3 (cytoplasmic polyadenylation element binding protein 3)
- Dcdc2a (doublecortin domain containing 2a)
- Dlgap2 (DLG associated protein 2)
- Eya4 (EYA transcriptional coactivator and phosphatase 4)
- Faxc (failed axon connections homolog)
- Fgf14 (fibroblast growth factor 14)
- Gm9804 (predicted gene 9804)
- Gmpr (guanosine monophosphate reductase)
- Hlf (HLF transcription factor, PAR bZIP family)
- Igf1 (insulin-like growth factor 1)
- Kctd21 (potassium channel tetramerisation domain containing 21)
- Kmt5a (lysine methyltransferase 5A)
- Lrrtm3 (leucine rich repeat transmembrane neuronal 3)
- Nhs (NHS actin remodeling regulator)
- Nol4l (nucleolar protein 4-like)
- Nxpe3 (neurexophilin and PC-esterase domain family, member 3)
- Pald1 (phosphatase domain containing, paladin 1)
- Rapgef5 (Rap guanine nucleotide exchange factor (GEF) 5)
- Rpgrip1l (Rpgrip1-like)
- Sema3a (sema domain, immunoglobulin domain (Ig), short basic domain, secreted, (semaphorin) 3A)
- Shoc2 (Shoc2, leucine rich repeat scaffold protein)
- Slc25a35 (solute carrier family 25, member 35)
- Smad6 (SMAD family member 6)
- Sorcs1 (sortilin-related VPS10 domain containing receptor 1)
- Tanc2 (tetratricopeptide repeat, ankyrin repeat and coiled-coil containing 2)
- Tmem121b (transmembrane protein 121B)
- Zfp281 (zinc finger protein 281)

Predicted targets whose best site is 7mer-m8 (217):
Ccdc93, Osmr, Yy1, Lrrc58, Tgfbr3, Mgat4a, Nexmif, Abcb9, Map4k3, Sfmbt1, Epc2, Col24a1, Nemp1, Rab11fip1, Magt1, Adcy9, Trank1, Riok3, Ppp6r2, Cdyl, Rock1, Bmpr2, Ebf1, Rbpj, Slc8a2,
Zmynd11, Ppp1r16b, Peg10, Ssr1, Nap1l1, Aqp4, Calm3, Nras, Sox12, Sdcbp, Schip1, Eea1, Masp1, Lcorl, Marchf7, Rbms3, Zfp354b, Rgl2, Usp15, Scrt2, Smarcc1, Hmga1, Erlin2, Ccnj, Plxnd1,
Dld, Rab6b, Tchh, Pcdh19, Rassf3, Zfp652, Hoxa9, Atp6v1d, Nlrc5, 1110002E22Rik, Mid2, Pbx3, Opcml, Hoxb1, Prtg, Ing5, Lin28b, Dock3, Ranbp10, Cdv3, Zfp462, Pax7, Epha7, Lrrc4b, Msi2,
Tmod2, Igf2bp1, Prdm11, Adrb3, Arhgap28, Col1a1, Abcg1, Stox2, Snx16, B930094E09Rik, Acer2, Hook1, Plpp6, Ccm2l, Grpel2, Bcat1, Igdcc4, Erg, Lgr6, Rbm26, Loricrin, Cish, Col3a1, Dcps, Mrrf,
Dcaf15, Cpd, Mapk8, Hdac9, Exoc5, Ncs1, Cacnb4, Cep350, Pcmtd2, Apba1, Ltn1, Elf4, Rspo2, Gpr156, Cbfa2t3, Wdr37, Zcchc3, Cdc34, Chic2, Diaph2, Rictor, Katnbl1, Zbtb26, Nup155, Arhgef38,
Ntmt2, Parp8, Zdhhc21, Lmln, Zmat4, Tmprss2, Nr6a1, Prdm5, Sap30l, Bloc1s6, Adamts12, Cpm, Zfp182, Tspan18, Pard6b, Ppp1r12b, Paqr8, Acsl6, Mtres1, Elk4, Socs4, Foxp2, B3gnt7, Slc25a22, Map3k1,
Cdkn1b, Nectin3, Lrp11, Dicer1, Arhgef15, Yod1, Pcyt1b, Plekha8, Ccdc89, Polr3d, Zfp710, Cbfa2t2, Col14a1, Slc6a20b, Gcnt4, Rnf5, Col1a2, Hoxa1, Lonrf3, Zbtb39, Tox3, Rcc2, Lcor, Lrig2, Ntn5,
Nsun4, Syncrip, Nrxn1, Igf2bp3, Rbm47, Hdx, Lin28a, Rdx, Fbxl6, Prlr, Dennd6a, Birc6, Slc31a1, Nme4, Nedd4l, Ppp1r15b, Nkapd1, Sall3, Eef2k, Bach1, Gga3, Ranbp2, Mief1, Plcxd2, Calm1,
Gan, Hmga2, Hip1, Gas7, Uhrf2, Limk2, Stat1, Klf8, Habp4, Taok1, Fnip1, Rgs17, Larp4, Spindoc, Tsc1, Nrk, Flvcr1

Predicted targets whose best site is 8mer (62):
Ppwd1 Lingo2 Sel1l Sftpb Hoxa5 Plppr5 Dnm3 Kctd10 Ednrb Tenm1 Dip2a Pcyt1a Rbpms Papln Slc26a5 Foxm1 Slc9a6 Hand1 Foxi3 Kcnq5 C1galt1 Cask Atp8b4 Ptprg Kcnh7
Pacrgl Usp31 Vsnl1 Ankrd40cl Papolg Rxfp2 Hoxa7 Tspan12 Sox11 Pou3f4 Phtf1 Pbx1 Nr2c2 Phf20 Gtf2a1 Eps15 Hoxb7 Tafa5 Ppl Ddx19b Ddx19a Ccdc47 Dnajc18 Abhd18 Ophn1
Pdgfra Psmd11 Spred1 Cadm2 Gata6 Kdm5a Lrp1b Kcnc2 Eri2 Gpcpd1 Hoxc8 Hoxb6
